NDUFAF7 (Homo sapiens): relations recorded in curated interaction databases

NDUFAF7 interacts with AARS2 (BioGRID) [PMID 34079125]; ABHD10 (BioGRID) [PMID 33961781]; ALX3 (IntAct/BioGRID) [PMID 28514442, 33961781]; APP (BioGRID) [PMID 21832049]; ARL13A (IntAct/BioGRID) [PMID 28514442, 33961781]; BPNT1 (IntAct/BioGRID) [PMID 28514442]; CLPP (BioGRID) [PMID 31056398, 32628020]; COX7A2 (IntAct/BioGRID) [PMID 28514442, 33961781]; COX8A (BioGRID) [PMID 34079125]; CS (BioGRID) [PMID 32877691, 34079125]; CUL7 (BioGRID) [PMID 31343991]; DCAF8 (BioGRID) [PMID 33961781]; DMAP1 (BioGRID) [PMID 33961781]; DNASE1L1 (BioGRID) [PMID 33961781]; FEM1A (BioGRID) [PMID 33961781]; FNTB (IntAct/BioGRID) [PMID 26186194, 28514442, 33961781]; FOXRED1 (IntAct/BioGRID) [PMID 28514442]; GATD3 (BioGRID) [PMID 32877691]; GPSM3 (BioGRID) [PMID 33961781]; GSX1 (BioGRID) [PMID 33961781]; HINT2 (BioGRID) [PMID 33961781]; HMGA2 (BioGRID) [PMID 33961781]; HSPD1 (IntAct/BioGRID) [PMID 29568061]; IMMP2L (IntAct/BioGRID) [PMID 31617661]; LDHD (BioGRID) [PMID 33961781].
NDUFAF7 interacts with LONP1 (BioGRID) [PMID 32877691]; LRPPRC (BioGRID) [PMID 32877691]; LRRK2 (IntAct/BioGRID) [PMID 24510904, 29513927]; MALSU1 (BioGRID) [PMID 33961781]; MCUB (BioGRID) [PMID 32877691]; METTL2A (IntAct/BioGRID) [PMID 28514442, 33961781]; MGST3 (IntAct) [PMID 29568061]; MRM1 (BioGRID) [PMID 29568061]; MRM2 (BioGRID) [PMID 33961781]; MRM3 (IntAct/BioGRID) [PMID 28514442]; MRPL21 (IntAct/BioGRID) [PMID 28514442, 33961781]; MRPS18B (BioGRID) [PMID 33961781]; MTRF1 (BioGRID) [PMID 32877691]; MTRFR (BioGRID) [PMID 32877691]; NAA11 (BioGRID) [PMID 33961781]; NDUFA10 (IntAct/BioGRID) [PMID 26186194, 28514442, 33961781]; NDUFS2 (BioGRID) [PMID 33961781]; NDUFS7 (IntAct/BioGRID) [PMID 28514442, 33961781]; NLRC5 (BioGRID) [PMID 33961781]; NPPA (IntAct/BioGRID) [PMID 28514442, 33961781]; OGDHL (BioGRID) [PMID 33961781]; OTC (IntAct/BioGRID) [PMID 28514442]; OXCT2 (IntAct/BioGRID) [PMID 28514442]; OXLD1 (IntAct/BioGRID) [PMID 26186194, 28514442, 33961781]; PDHA1 (BioGRID) [PMID 34079125].
NDUFAF7 interacts with PDK1 (IntAct/BioGRID) [PMID 29568061]; PLPPR4 (BioGRID) [PMID 33961781]; PRAMEF17 (IntAct/BioGRID) [PMID 28514442, 33961781]; PRKN (BioGRID) [PMID 35256949]; RASL10B (IntAct/BioGRID) [PMID 28514442, 33961781]; RD3 (IntAct/BioGRID) [PMID 26186194, 28514442, 33961781]; RPUSD3 (IntAct/BioGRID) [PMID 28514442, 33961781]; SSBP1 (BioGRID) [PMID 32877691]; ST3GAL5 (IntAct/BioGRID) [PMID 26186194, 28514442]; TFAM (BioGRID) [PMID 32877691]; TRAP1 (BioGRID) [PMID 34079125]; TRIM44 (IntAct/BioGRID) [PMID 28514442, 33961781]; TRIM67 (BioGRID) [PMID 36215168]; TSFM (BioGRID) [PMID 32877691]; UQCRFS1 (BioGRID) [PMID 33961781]; USP48 (IntAct/BioGRID) [PMID 28514442, 33903120, 33961781]; YBEY (IntAct/BioGRID) [PMID 28514442, 33961781]; ZMAT2 (BioGRID) [PMID 33961781]; ZNF517 (IntAct/BioGRID) [PMID 28514442, 33961781].